Organism: Drosophila melanogaster
Source: FlyBase phenotype annotations (phenotypic class, or the anatomical structure affected)
Aspect: phenotypic class

Genes whose perturbation gives this phenotype (48):
- Chsy (Chondroitin sulfate synthase): Chsy<2> (progressive) PMID:37694610
- Sply (Sphingosine-1-phosphate lyase): Sply<05091> (recessive) PMID:12702658
- Lpin (Lipin): Lpin<e00680> (recessive) PMID:21300783
- E(f) (Enhancer of forked): E(f)<1>
- we (wee): we<1>
- ms(3)neo4 (ms(3)neo4): ms(3)neo4<1>
- Ttc19 (Tetratricopeptide repeat domain 19): Ttc19<f05160> PMID:21278747
- Rab40 (Rab40): Rab40<indel> PMID:34469730
- p53 (p53): p53<E4> PMID:12935877
- sqd (squid): sqd<65> (recessive) PMID:7684991; sqd<77> (recessive) PMID:7684991
- Drice (Death related ICE-like caspase): Drice<17> PMID:16645642
- E(z) (Enhancer of zeste): E(z)<Trm> PMID:11729158
- wupA (wings up A): wupA<23437> (germline clone) PMID:19567471; wupA<PL87> (germline clone) PMID:19567471
- Men (Malic enzyme): Men<Ex9-> PMID:16143603; Men<Ex15-> PMID:16143603
- Dsp1 (Dorsal switch protein 1): Dsp1<1> (recessive) PMID:9883584; Dsp1<1> PMID:11139505; Dsp1<1> PMID:10606643
- Src64B (Src oncogene at 64B): Src64B<Δ17> PMID:9660966
- Past1 (Putative Achaete Scute Target 1): Past1<60-4> PMID:19174465; Past1<110-1> PMID:19174465
- Dis3l2 (Dis3 like 3'-5' exoribonuclease 2): Dis3l2<SK5> PMID:27974621
- kst (karst): kst<1> (recessive) PMID:9570776; kst<B1-14.1> (recessive) PMID:9570776; kst<2> (recessive) PMID:9570776
- tim (timeless): tim<01> (conditional) PMID:11854509; tim<03> PMID:11854509
- Orc4 (Origin recognition complex subunit 4): Orc4<Y162C> (female, germline clone, maternal effect) PMID:31818869
- shf (shifted): shf<2> PMID:15691765; shf<ov>
- slbo (slow border cells): slbo<01310> PMID:11152631
- nAChRbeta1 (nicotinic Acetylcholine Receptor beta1): nAChRβ1<R81T> (recessive) PMID:32510730
- Incenp (Inner centromere protein): Incenp<EP2340> (dominant) PMID:16824953
- Rab5 (Rab5): Rab5<k08232> PMID:12743108
- Fas2 (Fasciclin 2): Fas2<MB2225> PMID:11440718
- Non3 (Novel nucleolar protein 3): Non3<259>
- ss(2)28Aa (ss(2)28Aa): ss(2)28Aa<11> (recessive); ss(2)28Aa<11> (recessive) PMID:6088075
- fan (farinelli): fan<RNAi.βTub85D> PMID:20943709; fan<KO> PMID:20943709
- ar (abdomen rotatum): ar<69g>
- cpb (capping protein beta): cpb<6.15> (dominant, female) PMID:8682865; cpb<F19> (dominant, female) PMID:8682865
- spn-D (spindle D): spn-D<2> PMID:15467361
- ort (ora transientless): ort<3> PMID:12196539
- fws (four way stop): fws<KG02853> PMID:27481842
- sbr (small bristles): sbr<10> (recessive, heat sensitive) PMID:12722633
- Abd-B (Abdominal B): Abd-B<Cst> (recessive) PMID:8349112
- nenya (nenya): nenya<del> PMID:37124137
- N (Notch): N<41f26>
- spn-B (spindle B): spn-B<BU> PMID:15467361
- qf (quetas finas): qf<1>
- miniature-blistered (miniature blistered): miniature-blistered<1>
- subdued (subdued): subdued<Δ5265> PMID:25505177
- Fmr1 (Fragile X messenger ribonucleoprotein 1): Fmr1<Δ50M> PMID:15183715
- aop (anterior open): aop<A141> (recessive) PMID:1505027
- per (period): per<04> PMID:11854509; per<01> (conditional) PMID:11854509
- RanBPM (Ran-binding protein M): RanBPM<CB-6232-3> PMID:18762575
- ix (intersex): ix<4> (recessive, heat sensitive) PMID:7789766; ix<87i3> (recessive, heat sensitive) PMID:7789766

Further genes annotated to more specific terms (247):
park, fs(3)G2, Ras85D, l(1)10Bh, Mos, mt:CoII, mod, SCCRO, pita, pph, E2f2, CG44249, rl, tsl, S-Lap1, lncRNA:CR44412, apx, glob1, atlas, PolQ, lov, CG4045, su(sable), eca, alphaTub84B,
puc, Osbp, Trap1, lncRNA:CR42859, mlt, asp, Gp150, qkr58E-3, ptl, geminin, Hcf, mei-41, by, ome, Nup44A, Trl, Neurl4, bf, Nup154, corolla, Pal1, wdl, M6, Dlc90F, Nxf3,
bai, lncRNA:TS23, S-Lap4, Hsc70-4, trol, tiny-bristle, Rac1, achi, Pxt, Dnaaf4, E2f1, CG12104, loqs, cutlet, lncRNA:CR45542, armi, Hrb27C, BEAF-32, Gprk2, ms(2)neo4, pcm, Ppat-Dpck, ebi, dl, lncRNA:CR42858,
Septin2, mus101, OdsH, Pink1, Cp110, Fam92, InR, gcl, P32, Klp3A, lncRNA:CR43282, mei(3)M20, ctp, Su(f)D, fru, orb2, Polr2A, bol, Tfb5, mip130, ss, POLDIP2, Lrrk, lncRNA:CR43753, rst,
BicD, Pabp2, Hr78, nesd, mus302, Roc1b, ras, mim, wa, fs(1)Ya, Sirt2, mir-124, kipf, Cdc27, f, Panx, vas, Delta, porin, fs(1)de1, bam, std, Kpc2, Lhr, CkIIbeta,
Hmr, Wdr24, rump, mei-9, Nep2, spn-E, Decay, Atat, chic, sti, mus102, pto, l(2)DTS486, Rbp9, Oamb, rey, fs(3)96A-96B, Chc, scal, MAN1, Hsp60C, Acp36DE, loco, lncRNA:CR45362, mir-276b,
Sumo, SRPK, mle, CG9222, ptg, bmm, narya, dod, gd, Atal, gce, enok, mir-927, Cyt-c-d, hpRNA:CR32205, Lint-O, Atg9, Cep97, Blm, srl, trem, spoon, Met, sto, gro,
boc, colt, lncRNA:TS1, msg, wash, sn, pelo, fs(2)E5, clu, H, lncRNA:CR44344, Prtl99C, Bar, Egfr, tha, Topors, Rpn11, mir-989, mir-282, stai, rn, abt, ms(3)neo5, t-Grip91, lncRNA:CR44420,
chico, Fs, ord, Cdk1, ms(2)42D, Hsp83, Eph, mir-ban, lup-1, ms(3)A81, sina, Arf6, gcm, lobo, lncRNA:CR44371, mt:CoI, Su(var)3-3, lncRNA:CR43416, mir-283, gor, msl-2, dsx, dkl, CG12069, mei-218,
crm, Pcyt1, wuho, lncRNA:CR44585, lncRNA:TS2, CG43167, mir-304, Pkd2, her, CG7601, Nop60B, klar, Gfrl, Prosalpha6T, lncRNA:TS3, 36w, op, Pen, CycE, Cad99C, ALiX, split-thorax

Phenotype: semi-sterile
A phenotype that is a reduction in the ability to produce fertilized eggs as a result of mating to below 50% of wild-type.
Identifier: FBcv:0000365
Parent terms: is a phenotype
Child terms with annotated genes: female semi-sterile (151); male semi-sterile (111)
